SK-LU-1
Homo sapiens, Harmonizome dataset COSMIC Cell Line Gene Mutation Profiles

Non-small cell lung cancer cell line. (BRENDA Tissue and Enzyme Source Ontology, BTO_0003029)

Set type: cell line
Association: gene-cell line associations by mutation of gene in cell line
Measurement: gene mutation by data aggregation

Genes (639):
A2M A2ML1 AAAS AASDH ABCA2 ABCA9 ABCB1 ABCB11 ABCC3 ABCD2 ACAT2 ACIN1 ACTA1 ADAM2 ADAMTS5 ADAMTS6 ADAMTS9 ADAMTSL2 ADCYAP1R1 ADRM1 AEBP1 AFF2 AFTPH AHNAK AKAP12
ALDH1A2 ALDH5A1 ALKBH4 AMER1 AMPD1 ANKRD50 ANO2 AOAH AP3B2 AP3S1 APC APPL2 ARHGAP25 ARHGEF11 ARHGEF6 ARID1A ARID4A ARMC6 ARSF ASB16 ASCC3 ASTN1 ASTN2 ATG16L1 ATL1
ATP2A2 ATP7A ATP7B ATXN2 AUH BCL9L BCLAF1 BCOR BLK BMS1 BNC2 BPTF BRICD5 BZW2 C1GALT1C1 C2CD2L C5AR1 CA4 CACNA1C CACNA1E CACNA1H CALM1 CAPN1 CAPN14 CASP8AP2
CBLN2 CCDC18 CCDC27 CCDC60 CCDC89 CCL21 CCNYL2 CD34 CD5 CDC27 CDK14 CDSN CDYL CENPF CEP126 CFAP251 CFAP44 CFAP58 CFTR CHMP2B CHSY3 CIBAR2 CILK1 CLCN2 CLEC1B
CLEC9A CMTR1 CNKSR2 CNKSR3 CNTN1 COL11A1 COL16A1 COL22A1 COL24A1 COL6A2 COPA CPE CPQ CPXCR1 CPZ CRPPA CSF3R CSMD1 CSMD3 CYP2F1 CYTH1 DAAM1 DARS2 DAW1 DAZAP2
DCAF1 DCAF13 DCAF6 DCC DCD DCHS1 DCHS2 DCLK1 DDB1 DDI1 DDX20 DDX23 DENND4A DEPDC5 DEUP1 DGKI DHPS DHRS7 DISP1 DMD DNA2 DNAH5 DNAH8 DNAJC6 DNM1
DNM3 DOCK2 DOCK7 DOK5 DPP10 DRD5 DSCAM DST DUSP12 DUSP6 DYM DYNC1H1 ECHDC1 EFCAB7 EFHC2 EIF2AK3 EIF2AK4 ELOA2 EMCN ENDOV ENO4 EPAS1 EPHA3 EPHA6 EPHB1
EPHB4 EPM2AIP1 EPPK1 ERICH6B ESPL1 EXOC2 EXOC5 EXPH5 F13B FAM151A FAM47A FANCE FBN1 FFAR3 FKTN FLT4 FNDC1 FNDC8 FOXA2 FOXR1 FRG2C FRMPD4 FTHL17 G6PC1 GAA
GABRA2 GAK GALNT3 GALNT6 GCLC GFRA1 GLI3 GLP1R GNB5 GNL3L GOLGA4 GOLGA6A GPR143 GPS1 GRB10 GRK4 GSTCD GZMA H2BC6 H4C11 HAPLN3 HDAC3 HEATR1 HEMK1 HENMT1
HEPH HLA-B HLA-C HMCN1 HMGXB4 HNRNPA1 HNRNPCL1 HOXB3 HOXC9 HRG HRH2 HSPBAP1 HSPH1 HUWE1 HYAL4 HYOU1 IFIH1 IFT70A IFT70B IGSF10 IL16 IL1RAPL1 IL24 IL36R INPP4B
IPCEF1 IRX5 ITCH ITFG1 ITGAD ITGB5 ITPR3 KALRN KCNH8 KCNIP1 KCNMB4 KCNS2 KDM6A KHDC4 KIAA0513 KIAA1671 KIF14 KIF20B KIRREL2 KIRREL3 KIT KLK6 KMT2C KMT2D KMT2E
KPNA6 KRABD3 KRAS KRT8 KRT83 LAIR2 LAMA2 LAMC1 LAP3 LARP4B LCN6 LDHA LEUTX LGR5 LHX4 LIG1 LMCD1 LMX1A LPCAT2 LRBA LRIG1 LRP1 LRRC1 LRRC18 LRRC27
LRRC37B LRRK1 LSP1 LTBR MAGEE1 MAP2K3 MAPK8IP3 MARCHF2 MEAK7 MED12L MEGF10 MFHAS1 MGAT5 MIF4GD MLIP MLLT1 MLLT6 MMP10 MMP13 MMS22L MOV10L1 MPDZ MRPL1 MRPL45 MS4A1
MS4A10 MSLN MTOR MTUS2 MUC12 MUC16 MXRA5 MYH13 MYH3 MYH4 MYH7 MYH8 MYO18B MYO3A MYO5A NACC1 NANOS3 NAP1L2 NBEA NBPF10 NCAM1 NCAPH NCKAP5 NCKAP5L NCOR1
NDNF NDRG1 NDUFS3 NEB NEBL NEXMIF NFATC4 NID1 NIN NKD2 NLRP10 NLRX1 NPC1L1 NPFFR1 NTF3 NTN4 NUAK2 NUDT9 NUMA1 NUP133 NXPE2 NXPE3 OBSCN OR10J3 OR2AJ1
OR2B11 OR2L3 OR2L8 OR2M3 OR2T33 OR4K5 OR4Q3 OR5B12 OR5D16 OR5M9 OR5W2 OR6M1 OR6Q1 OR8K3 OR9Q1 OSBPL6 OTUD7A PALLD PARP9 PAX1 PCDH15 PCDHB11 PCDHGA1 PCLO PCNX1
PDE3A PDE5A PDLIM7 PDS5B PF4 PGAP1 PHF8 PHKA2 PIK3C2B PIK3C2G PITPNB PKHD1L1 PLA2R1 PLD5 PLEKHN1 PLXNC1 PNKD PNPLA8 POLQ POLR2B POLR3E POLR3H POM121L2 POP1 PORCN
POU6F1 PPAT PPP1CA PPP1R3B PRAG1 PRDM10 PRDM15 PRICKLE1 PRKCE PRKD2 PRLR PRNP PRR3 PSME3 PSPC1 PTCHD4 PTPN18 PTPN3 PTPRD PWP1 PWP2 PXDN QTRT1 RAB8A RAD54L2
RANBP2 RANGRF RAPGEF2 RASGEF1C RASGRP1 RELN RGPD4 RHBDD2 RHOB RIMS2 RLN1 RMDN3 RNASEL RNF17 RNF31 ROBO2 RP1L1 RPA1 RPGR RPL29P12 RPS2 RTL3 RTN4 RYR1 RYR2
SALL3 SAMD14 SART3 SCAF4 SCAI SCFD1 SCML2 SCN5A SCRIB SDAD1 SDHA SEPTIN11 SERPINA11 SERPINB11 SERPINE2 SERPING1 SF3B3 SH3PXD2B SHANK2 SI SIK1 SIPA1L1 SIRPB1 SLC12A3 SLC12A8
SLC15A1 SLC16A2 SLC16A3 SLC19A1 SLC22A10 SLC25A35 SLC26A5 SLC26A9 SLC38A5 SLC38A6 SLC39A14 SLF2 SLU7 SLX4 SMARCA5 SMG9 SMYD2 SNTG1 SNX18 SNX20 SNX21 SON SORCS3 SOS1 SP5
SPATA31D1 SPATA31D4 SPATA7 SPRR2A SPTA1 SPTBN5 SRPRA SRPX SRRM2 SSRP1 ST8SIA2 STAB1 STAB2 STARD10 STEAP3 STK40 STT3A STXBP5L SUPT7L SYNPO2 TAF1L TAP2 TAS2R4 TBC1D1 TBP
TCAF1 TCF7L1 TCHH TCL1A TDP2 TESPA1 TFB2M THSD4 TIAM1 TIGD4 TINF2 TMC5 TMEM126B TMEM200A TMEM225 TMPPE TMPRSS15 TNK1 TNN TOB1 TP53 TPCN2 TPTE TRAPPC10 TRIM33
TRIM48 TRIML1 TRIML2 TRIO TRMT61A TRPC4 TRPV5 TSHZ3 TSPOAP1 TSTD2 TTC28 TTLL4 TTN TUBGCP4 TXNRD2 TYRO3 UBA5 UBE2L6 UBN2 UCKL1 UNC80 UNK USP38 USP49 USPL1
UTS2 VHLL VPS11 VSIG10 VSNL1 WAC WAPL WARS1 WDFY4 WDR35 WDR6 WFDC8 WNK1 WSCD2 XIRP1 XPO5 ZBTB46 ZFYVE16 ZFYVE26 ZHX1 ZMIZ1 ZMYM4 ZNF100 ZNF212 ZNF337
ZNF383 ZNF423 ZNF451 ZNF532 ZNF534 ZNF569 ZNF587 ZNF592 ZNF646 ZNF676 ZNF736 ZNF74 ZNF804B ZSCAN5DP
